Organism: Mus musculus
Source: miEAA, TransmiR Transcription factors precursor

microRNAs (2):
mmu-mir-101c, mmu-mir-598

microRNA set: Ehmt2
